Organism: Homo sapiens
Source: ChEA3 tissue library, skin
Content: genes co-expressed with the factor in samples of this tissue

Co-expressed genes (300):
ZMIZ1, MXRA5, ABI3BP, GATAD2B, BOC, NFIX, NHSL2, ATF7, BACH2, ANTXR1, NCOA6, FZD1, CREBBP, TSPAN18, EP300, WNK1, PCDHGC4, HGSNAT, SRCAP, MRTFB, TTC28, ANGPTL2, PCDHGB7, SETBP1, PRRX1,
HUNK, VCAN, PLXDC2, PCDH19, RERE, NEO1, ZCCHC14, EPCIP, SERPING1, RGMA, TGFB3, PRDM2, OLFML2B, FXYD6, MFAP4, SCAF4, SIK3, SOSTDC1, PHF21A, LRRC15, IQSEC1, CDON, PLXDC1, CREB5, KAT6A,
LRIG3, AIG1P1, NCAM1, CRTC3, TMEM200C, AFF2, MAGI1, FKBP1AP2, HIVEP3, KIF1B, RFX7, MTCL2, ZNF532, KIAA1217, PTPN21, TMEM131, SH3PXD2B, PATL1, CLASP1, ELFN1, SRRM2, SERTAD2, CCDC3, SLC2A3P1, NFIC,
JAM2, EIF4EBP2, GASK1B, FOXN3, ARHGAP35, BMPR2, IGSF10, NCOA2, CNTFR, ROBO1, TCF12, PDGFRB, PRTG, MTRNR2L8, NTN1, NUP214, POGZ, POU3F2, LRRC55, PEAK1, LGR5, ST8SIA2, PMP22, OR7E7P, LRIG1,
SOX21, DCHS1, ZNF521, POU3F4, AC011431.1, SOX1, ARHGAP32, EFCC1, GTF2I, KMT2A, CTNND2, HLF, CYBRD1, GBX2, LRRC32, ATXN7, VSTM4, VN1R21P, PCDH8, MMP2, SLIT3, CACHD1, TSPAN11, NCOA1, SOS1,
PHF12, PARD3B, PTPRZ1, EN2, RPRD2, YLPM1, POU3F3, APC2, NCAN, DPYSL5, RP11-216N14.5, CRB2, SPRY1, EFCAB14, SASH1, AUTS2, KAZN, PRRC2C, SFRP2, CCN4, DVL3, ADAM12, MARF1, AGPAT4, APCDD1,
PREX1, KMT2D, BGN, PTPRD, PTPRN2, SPEN, VANGL2, KLHDC8A, ZBED3, CYP7B1, MED14, MED13L, SHISAL1, IL1R1, POM121C, MMP11, SEMA5B, WDFY3, KCND3, SLCO2A1, LHX2, SDK1, SOX3, HNRNPUL1, C1orf21,
CELF3, COL14A1, CPNE4, HNRNPUP1, CDH22, LRRC4B, ZKSCAN8, NFAT5, PBX1, LGI2, SKI, RAPH1, AIF1, TNS1, FRS2, ITGB1P1, TET2, RP11-274B21.1, DCC, AC011242.5, SPON1, ZIC1, FREM1, DTX4, NRP2,
TRAPPC13P1, NIPBL, AEBP1, THBS2, ARHGAP21, FAT3, DOCK1, ARID1A, MTRNR2L2, KCNH8, SETD2, ZNF362, HIPK2, GLI2, AMPH, SDC2, ZNF618, RSPO3, MEF2A, SBF2, RGL1, RFX4, RAB11FIP1P1, DICER1, CEP68,
PER3, SAMD4B, ANKHD1-EIF4EBP3, TNRC6B, CCDC6, IDS, PCDHGB2, PDGFRL, BRD4, GUCY1A1, MLLT10, PARM1, MTRNR2L6, AC013410.2, ZNF423, HIVEP1, MAML2, GAB1, CPXM1, PLEKHG1, THRA, BCL6, FYN, SLC35E2B, ANKH,
SIK2, TGFBR3, MED13, GPATCH8, BPTF, PTPRS, TTC3, TUBB1P2, RNF144A, TUBB8P11, ILDR2, TMEM151B, EN1, PIK3C2B, SIPA1L2, NCKAP5, PCGF3, ZNF592, TAAR3P, PLCH1, C1S, RP1-161N10.1, ATP11A, SH3D19, COL8A2,
CCL21, TUBA1A, LRRTM3, CTDSP2, CELSR2, PCDH15, LSAMP, SLC22A23, TSHZ2, WASF2, NES, FBXL7, SP1, PRELP, TIMP2, MBNL3, GSX1, QKI, RP11-312P21.2, GARIN6, TET3, RNF152, TENM4, DCAF12L2, CX3CR1

Transcription factor: GLI3 (GLI family zinc finger 3)
